HLF
Homo sapiens, miEAA, miRTarBase mature

microRNAs (21):
hsa-miR-2053, hsa-miR-29a-5p, hsa-miR-329-3p, hsa-miR-362-3p, hsa-miR-374c-3p, hsa-miR-377-3p, hsa-miR-3926, hsa-miR-3941, hsa-miR-4289, hsa-miR-4320, hsa-miR-4643, hsa-miR-4789-3p, hsa-miR-5004-3p, hsa-miR-5197-5p, hsa-miR-548s, hsa-miR-569, hsa-miR-5692a, hsa-miR-600, hsa-miR-603, hsa-miR-664a-3p, hsa-miR-8485
